Limosilactobacillus fermentum: curated Gene Ontology annotations
Source: UniProt-GOA
Evidence codes: EXP inferred from experiment

glutamate racemase activity (molecular function, GO:0008881)
- murI (Glutamate racemase): enables, EXP PMID:8385993; enables, EXP PMID:8097110; enables, EXP PMID:10194325
